Compound: Mps1-IN-7
Species: Homo sapiens
Database: Probes & Drugs

Targets (5):
- CCNA2 (cyclin A2): biochemical pActivity 6.4
- CDK2 (cyclin dependent kinase 2): biochemical pActivity 6.4
- MAPK8 (mitogen-activated protein kinase 8): biochemical pActivity 6.96
- MAPK9 (mitogen-activated protein kinase 9): biochemical pActivity 6.66
- TTK (TTK protein kinase): inhibitor; biochemical pActivity 8.13; cellular pActivity 7.83
